Organism: Mus musculus
Source: Alliance of Genome Resources disease annotations
Evidence codes: IEA electronic annotation

Associated genes (1):
- Sin3a (SIN3 transcription regulator family member A): implicated via orthology, IEA based on SIN3A (Hsa)

Disease: chromosome 15q24 deletion syndrome
A chromosomal deletion syndrome that is characterized by dysmorphic facial features, intellectual disability and seizure, has material basis in autosomal dominant inheritance of mutation in the SIN3A gene causing partial deletion of the long arm of chromosome 15.
Identifier: DOID:0060395
Synonyms: 15q24 deletion; 15q24 microdeletion; 15q24 microdeletion syndrome; interstitial deletion of chromosome 15q24; SIN3A-related condition; SIN3A-related intellectual disability syndrome
Parent terms: is a autosomal dominant disease; is a chromosomal deletion syndrome; is a intellectual disability
